thymocyte
Homo sapiens, Harmonizome dataset TISSUES Curated Tissue Protein Expression Evidence Scores

Lymphocyte within the thymus; term usually applied to an immature lymphocyte. (BRENDA Tissue and Enzyme Source Ontology, BTO_0001372)

Set type: tissue
Association: protein-tissue associations by integrating evidence from manual literature curation
Measurement: association by literature curation

Genes (8):
- CD99L2 (CD99 molecule like 2)
- EXOSC10 (exosome component 10)
- GRB2 (growth factor receptor bound protein 2)
- PLCG1 (phospholipase C gamma 1)
- TCF4 (transcription factor 4)
- TNFSF11 (TNF superfamily member 11)
- TRAIP (TRAF interacting protein)
- TRIM21 (tripartite motif containing 21)
